Organism: Homo sapiens
Source: CellMarker 2.0
Tissue: Lung
Condition: normal

Marker genes (24):
- AFDN (afadin, adherens junction formation factor): experiment (PMID 34030460)
- AKT3 (AKT serine/threonine kinase 3): experiment (PMID 34030460)
- CALCRL (calcitonin receptor like receptor): experiment (PMID 34030460)
- CAV1 (caveolin 1): experiment (PMID 34030460)
- CAV2 (caveolin 2): experiment (PMID 34030460)
- CAVIN1 (caveolae associated protein 1): experiment (PMID 34030460)
- CAVIN2 (caveolae associated protein 2): experiment (PMID 34030460)
- GALNT18 (polypeptide N-acetylgalactosaminyltransferase 18): experiment (PMID 34030460)
- ITGA5 (integrin subunit alpha 5): experiment (PMID 34030460)
- ITGB1 (integrin subunit beta 1): experiment (PMID 34030460)
- LAMB2 (laminin subunit beta 2): experiment (PMID 34030460)
- MYL12A (myosin light chain 12A): experiment (PMID 34030460)
- MYL12B (myosin light chain 12B): experiment (PMID 34030460)
- PKN2 (protein kinase N2): reported as PRK2; experiment (PMID 34030460)
- PODXL (podocalyxin like): experiment (PMID 34030460)
- PTPRM (protein tyrosine phosphatase receptor type M): experiment (PMID 34030460)
- PXN (paxillin): experiment (PMID 34030460)
- RAMP2 (receptor activity modifying protein 2): experiment (PMID 34030460)
- RAMP3 (receptor activity modifying protein 3): experiment (PMID 34030460)
- ROBO4 (roundabout guidance receptor 4): experiment (PMID 34030460)
- S1PR1 (sphingosine-1-phosphate receptor 1): experiment (PMID 34030460)
- ST6GALNAC3 (ST6 N-acetylgalactosaminide alpha-2,6-sialyltransferase 3): experiment (PMID 34030460)
- TIE1 (tyrosine kinase with immunoglobulin like and EGF like domains 1): experiment (PMID 34030460)
- TJP1 (tight junction protein 1): experiment (PMID 34030460)

Cell type: Pan-endothelial cell, Lung
Papers: Integrated Single-Cell Atlas of Endothelial Cells of the Human Lung. Circulation 2021 (PMID 34030460)
